# Macrophage:Undefined

Organism: Homo sapiens
Source: Enrichr library CellMarker Augmented 2021
Set type: marker genes of a cell type
Resource: http://biocc.hrbmu.edu.cn/CellMarker/

Genes (33):
FCGR2A, FCGR1A, FUT4, CXCL9, CD63, LGALS3, CD68, ITGAL, TLR4, TREM1, ADGRE1, CCR5, CD86, CD80, FCGR3A, ENG, CSF1R, FCGR2B, CD33, TLR2, FCGR3B, CD163, ITGAX, CD40, CXCL2,
CXCL10, TNFSF18, ITGAM, CD14, SIGLEC1, LAMP2, FCGR2C, GPNMB
